Organism: Homo sapiens
Source: TargetScan Human 7.2
Method: predicted from conserved seed matches in 3' UTRs; 8mer sites are usually the strongest, then 7mer-m8 and 7mer-A1

Predicted targets whose best site is 7mer-a1 (69):
ELOVL6, DNAAF9, SLC6A4, NSD1, YY1, CAMLG, ANKRD52, PREX1, SCAF1, GLIS3, AHSA2P, UNC13A, CBX3, PAPOLG, ARPC1B, TOGARAM2, FRMD4B, HNRNPU, LRRC58, RPS6KA6, MN1, KRAS, SERBP1, SPARC, CMTM4,
RSBN1L, ZDHHC3, POFUT4, CLCN6, WWC3, SLC30A6, STOX2, WDR41, MAPK1IP1L, HDLBP, MINDY2, CLTC, CHL1, BLTP3B, NUP43, TMEM216, NFYB, HSP90B1, OMA1, STRN, CMTR2, AIFM1, FBXO21, MAPK6, ZNF704,
CHST11, ENY2, ARIH2, SAR1A, FAM204A, LINC01619, LRRC4B, UBE2QL1, RNF24, FOXO6, SETD3, RBFOX3, IPO7, HOXA13, KCNK15, ZNF639, SNX27, NUP35, RSRC2

Predicted targets whose best site is 7mer-m8 (105):
CEP97, DNAJB12, VKORC1L1, PHEX, EPC2, MRRF, TDRD5, NEGR1, CCAR1, CLINT1, SLC35B2, VPS13B, CDC27, CENPP, AC010441.1, GAN, CRLF3, HIF1A, BPTF, HNRNPR, PLEKHH2, ATP6V0A1, RAD9A, HIPK2, DENND4C,
C1orf210, CUL4A, IQGAP1, GINM1, HTR5A, ZMIZ1, FBXL13, COX8A, YWHAZ, BRMS1L, LCOR, GNPTAB, TTLL7, RPRD1A, ATAD1, CHMP5, PEX13, CYP4V2, LAMC1, GFRA3, BRWD1, CNOT6, STK38, TSHR, SYNCRIP,
TET3, CDK8, NADK2, SUPT7L, COX6B1, RBM7, PPM1A, DYNC1LI2, TASOR, WDR45B, RAP1A, QKI, ARSG, STAU2, EYA4, PPARGC1A, PBRM1, TMX3, UST, PYGO1, LEPROTL1, HELB, PRPF38B, CLYBL, GAREM1,
BAMBI, ENAH, PDP2, NUCKS1, STX3, KPNA1, NSL1, SGIP1, CACUL1, STYX, ZNF652, FAM76A, SMAD2, TENM1, GPR137C, DPY19L4, HP1BP3, CCDC82, LSM5, HOXA5, VASH2, MTX3, ZBTB20, PTCHD4, PRR14L,
SLC25A46, USP15, KATNAL1, SH3GLB1, MCTP1

Predicted targets whose best site is 8mer (171):
ALDH1L1, ATP23, NOTCH1, B4GALT3, SNX1, CPSF2, SRFBP1, DPYSL3, TMED5, RIC1, HINT3, NCKAP1, POU4F1, ILDR2, TNRC6C, SPATA6L, SAMD8, MXI1, ST8SIA4, KLHL14, NMT2, MACC1, FSD1L, GALNT1, CCDC93,
SREK1IP1, GRB2, IGFBP1, RALB, NAA11, GPR61, CLIP1, YWHAG, ZNF397, IFT56, PRKCB, YTHDF3, TRABD2B, FOXN3, NAA30, STARD3NL, HIVEP1, EPHA7, INTS2, MIER1, SNX11, ZNF862, PAK4, RBM17, SESTD1,
WNK3, CDK17, RPP14, ZDHHC7, SREK1, RAD21, MED1, HECW2, DNAJC5, BPNT2, TIPRL, CHD9, FLJ00388, ZNF317, AP001652.1, TBC1D19, PAK2, RSBN1, CYCS, GCLC, SESN3, KPNA5, GDPD5, UHMK1, RECQL,
EXTL2, FERMT2, GXYLT1, TGFBR1, FSAF1, GATA3, CEP135, FBXW7, ZC3H6, ANKRD12, UBE2W, CREB1, MAP3K2, ST6GALNAC3, ENSG00000258311, INO80, CLCN3, RHOQ, PIK3CB, SORBS2, ANO5, GPC5, LSM11, ZNF567, ACAA2,
HOXA1, ERBB4, MSL2, E2F3, MYH9, TOP1, ABCC9, DPH3, TENT4B, KMT2A, TIA1, GEMIN5, UBE2D2, AZIN1, PCCB, TLR10, SKP1, CCDC138, MBD4, SFT2D2, LPCAT2, TNRC6B, NAV1, CFTR, MAPK8,
TMEM94, AZI2, SGMS2, ERCC8, ARMC1, FBXO22, CTBS, ACTC1, FAM222B, EPN2, ACAP2, TTC13, PURB, MTURN, SASS6, MACROH2A1, HBS1L, CLVS2, CCDC144A, SUCNR1, SMIM19, FBXO48, SMG5, NR2F6, GTPBP10,
PLN, SLC17A5, CREBRF, HCN1, STAG1, STRBP, SMC1A, TMEM33, CELF1, COG5, AP3B1, IMPA1, USP6, SLU7, DUSP16, TEF, GPATCH11, ENPP6, RBM12, ARK2N, NUBPL

microRNA family: miR-433-3p
